Organism: Mus musculus
Source: Enrichr library MGI Mammalian Phenotype Level 4 2024
Set type: genes associated with a phenotype
Resource: http://www.informatics.jax.org/

Genes (123):
Dlg5 Rbbp4 Sdccag8 Alx4 Megf8 Gpc3 Bclaf1 Lrp6 Wdr19 Mmachc Cnnm2 Rab34 Xpo5 Mks1 Cyp51 Etv5 Ift140 Dync2h1 Ift25 Wnt7a Qsox1 Ift122 Rbm45 Hs2st1 Ski
Hsf2bp Esrp1 Ttc21b Krt14 Myoz1 Sufu Acd Zbtb16 Tulp3 Kif7 Axin2 Ptk7 Sclt1 Rpl38 Frem1 Cdk20 Glce Igf2r Cwc22 Eif3c Ift56 Zc3h4 L3mbtl3 Tbr1 Dnajc24
Rbm22 Wdpcp Bmp4 Tfap2a En1 Tctn1 Aff3 C2cd3 Cc2d2a Ift88 Pcgf3 Cilk1 Ift172 Crabp2 Mecom Dzip1l Rab23 Frem2 Bmp7 Myb Gli3 Tbx2 Ttbk2 Vps25 Tbc1d32
Ptch1 Map3k20 Xpo1 Ccp110 Hoxd13 Nalcn Apbb2 Tctn3 Sc5d Tmem231 Pax9 Ift54 Pdgfra Tfap2b Twist1 Dync2i1 Ror2 Fign Inpp5e Mbd6 Snai2 Zc3h11a Rpl24 Pccb Actg1
Pcsk5 Cep97 Intu Rpgrip1l Pcnt Ift57 Gli2 Grip1 Lrp4 Efnb1 Ptov1 Igf2 Fuz Ubr2 Cep135 Hivep3 B9d1 Dkk1 Dnm1 Dync2i2 Ufsp2 Pdzk1 Gabpa

Gene list: Polydactyly MP:0000562
